Organism: Homo sapiens
Source: miEAA, NPInter precursor

microRNAs (4):
- hsa-mir-181c
- hsa-mir-181d
- hsa-mir-421
- hsa-mir-6766

microRNA set: NONHSAG037117
